Disease: periodontitis
Species: Drosophila melanogaster
Database: Alliance of Genome Resources disease annotations
Description: A periodontal disease characterized by progressive destruction of the tooth-supporting apparatus including clinical attachment loss, alveolar bone loss, periodontal pocketing, and gingival bleeding, that is associated with inflammation and dysbiotic plaque biofilms.
Identifier: DOID:824
Synonyms: chronic pericementitis; pericementitis
Parent terms: is a bacterial infectious disease; is a periodontal disease
Child terms with annotated genes: aggressive periodontitis (7); periapical periodontitis (3)
Evidence codes: IEA electronic annotation

Associated genes (19):
- spo (spook): implicated via orthology, IEA based on CYP1A1 (Hsa)
- eg (eagle): implicated via orthology, IEA based on ESR1 (Hsa)
- Appl (beta amyloid protein precursor-like): marker via orthology, IEA based on APP (Hsa)
- Nep4 (Neprilysin 4): marker via orthology, IEA based on MME (Hsa)
- mys (myospheroid): marker via orthology, IEA based on ITGB2 (Hsa)
- Rac1 (Rac1): marker via orthology, IEA based on RAC2 (Hsa)
- Dsp1 (Dorsal switch protein 1): marker via orthology, IEA based on Hmgb1 (Rno)
- Nep1 (Neprilysin 1): marker via orthology, IEA based on MME (Hsa)
- Rac2 (Rac2): marker via orthology, IEA based on RAC2 (Hsa)
- Tl (Toll): marker via orthology, IEA based on TLR2 (Hsa), TLR4 (Hsa)
- Toll-9 (Toll-9): marker via orthology, IEA based on TLR2 (Hsa), TLR3 (Hsa)
- Octbeta3R (Octopamine beta3 receptor): implicated via orthology, IEA based on ADRB1 (Hsa), Adrb1 (Rno)
- mfas (midline fasciclin): marker via orthology, IEA based on Postn (Rno)
- raskol (raskol): implicated via orthology, IEA based on DAB2IP (Hsa)
- Hr96 (Hormone receptor-like in 96): implicated via orthology, IEA based on VDR (Hsa)
- Octbeta2R (Octopamine beta2 receptor): implicated via orthology, IEA based on ADRB1 (Hsa), Adrb1 (Rno)
- Tehao (tehao): marker via orthology, IEA based on TLR2 (Hsa), TLR4 (Hsa)
- spok (spookier): implicated via orthology, IEA based on CYP1A1 (Hsa)
- Nep2 (Neprilysin 2): marker via orthology, IEA based on MME (Hsa)

Further genes annotated to more specific terms (9):
- CG32271 (uncharacterized protein)
- CG33159 (uncharacterized protein)
- CG7768 (uncharacterized protein)
- Cyp1 (Cyclophilin 1)
- GstT1 (Glutathione S transferase T1)
- GstT2 (Glutathione S transferase T2)
- GstT3 (Glutathione S transferase T3)
- GstT4 (Glutathione S transferase T4)
- sphe (spheroide)
